primary ciliary dyskinesia 49
Xenopus laevis, Alliance of Genome Resources disease annotations

A primary ciliary dyskinesia characterized by onset of recurrent respiratory infections, chronic cough, and bronchiectasis in early childhood due to defective ciliary clearance and male infertility due to defective flagellar morphology and function that has material basis in compound heterozygous mutation in the CFAP74 gene on chromosome 1p36. Situs abnormalities have not been reported.

Identifier: DOID:0070762
Synonyms: CFAP74-related condition; CILD49; primary ciliary dyskinesia-49 without situs inversus
Parent terms: is a autosomal recessive disease; is a primary ciliary dyskinesia
Evidence codes: IEA electronic annotation

Associated genes (1):
- cfap74.L (cilia and flagella associated protein 74 L homeolog): implicated via orthology, IEA based on CFAP74 (Hsa)
